EGR1 (Homo sapiens): relations recorded in MSigDB transcription factor motif sets

EGR1 controls expression of ABCB6; ABHD1; ABI2; ACE; ACER3; ADAMTS3; ADCY8; ADSS2; AGO1; AIFM1; AK5; AKAP12; AKIRIN2; ALKBH7; AMMECR1L; ANKH; ANKRD13A; ANKS1A; ANP32E; AP1G1; AP3S1; APLP2; APP; AR; ARF3.
EGR1 controls expression of ARL1; ARPC5; ARRDC1-AS1; ASB1; ATE1; ATG12; ATOSB; ATP1B2; BAHD1; BCL2L11; BMP4; BRD2; C1orf21; C2CD2L; C9orf72; CACNA1A; CACNA1B; CACNA1D; CACNA1E; CALR; CALU; CAMK2A; CAMKV; CAND1; CARNMT1.
EGR1 controls expression of CBARP; CBLN1; CBX4; CCDC102A; CDC73; CDH2; CDK17; CDK2AP1; CDKN2C; CDX1; CELF4; CELSR3; CEP70; CGB3; CGB5; CGB7; CGB8; CGGBP1; CHRDL1; CLIP2; CLPTM1; CLSTN1; CLTC; CMAS; CNN2.
EGR1 controls expression of CNNM4; CNOT6L; COL27A1; CORO1C; CREB3L1; CRTC2; CRYAB; CSMD3; CTCF; CXXC5; CYLD; DDX5; DDX6; DENND2C; DET1; DIAPH1; DLGAP4; DLL4; DLX3; DLX4; DNAJB5; DVL2; DYNC1LI1; DYNLL1; EED.
EGR1 controls expression of EFEMP2; EFNB3; EGLN2; EGR2; EGR3; EHBP1; EIF5A; EIPR1; ELL; EML5; ENOPH1; EPHB1; ERF; ERGIC3; ERRFI1; ETV4; EYA4; FAF1; FBRS; FBXO36; FCHSD1; FCHSD2; FEV; FOXP2; FRA10AC1.
EGR1 controls expression of FSTL5; FUS; FZD1; GAD1; GBX2; GIT1; GLRA3; GNB2; GPHN; GPR132; GPR162; GRB2; GRIN1; GSX1; HAS1; HAS3; HCFC1R1; HCN4; HEXIM2; HHEX; HIC1; HID1; HK2; HMGA1; HMGN1.
EGR1 controls expression of HMGN2; HNRNPDL; HNRNPL; HOXA2; HOXA3; HOXA5; HOXA7; HOXB8; HR; HRK; HSPA4; HSPB2; HSPB9; HYAL2; ICAM5; IGF2BP1; IL10; IL13RA1; IL21; ILK; IMPDH1; INA; ING2; INSM1; IRF2BPL.
EGR1 controls expression of IRX2; IRX2-DT; ISG20L2; ITGB8; IWS1; JADE2; KAT2A; KAT7; KCNAB3; KCNB1; KCNB2; KCNC1; KCND2; KCNH3; KCNH5; KCNJ10; KCNN2; KCNQ5; KCNS2; KDM2A; KDM6A; KIFC2; KLF10; KLF13; KLF16.
EGR1 controls expression of KLF3; KLF3-AS1; KLHL10; KPNB1; KREMEN2; KTN1; L1CAM; LEF1; LHB; LMAN1; LMNTD2; LMO3; LRATD2; LRFN5; LYPLA2; MACO1; MACROD2; MAN2A2; MAP1A; MAP3K4; MAP3K7; MARCHF10; MATR3; MEF2C; METTL25B.
EGR1 controls expression of MGLL; MID1IP1; MIR17HG; MIR22HG; MMP1; MNT; MORF4L2; MRC2; MSI1; MSL2; MTA2; MYB; NAA35; NAB2 [PMID 7624335, 8583621, 8668170, 9418898, 9622090, 9722618 and 6 more]; NACC1; NAT8L; NCS1; NEFL; NETO1; NEUROD2; NFYC; NIPBL; NKX2-2; NLK; NOP53.
EGR1 controls expression of NPAS4; NR2F2; NR5A1; NRDC; NRGN; NRK; NSD3; NSMCE2; NT5C3B; NTHL1; NTN3; NUAK1; NUFIP2; NUMBL; OLIG1; ORC4; OSBP2; OSTC; OTX1; PABIR1; PACS1; PACSIN2; PAFAH1B1; PBX1; PCDH17.
EGR1 controls expression of PCIF1; PCOLCE; PCSK2; PDE10A; PDGFB; PDZD8; PGRMC2; PHF12; PIAS3; PITPNA; PJA1; PLD5; PLEKHG2; PLEKHH3; PLOD3; POLR3E; PORCN; PPARGC1B; PPM1D; PPP1R16B; PPP1R9B; PPP3CA; PPP3CB; PPRC1; PRDM10.
EGR1 controls expression of PRKACA; PRKAG1; PRPF3; PRPF6; PRX; PSD; PSME3IP1; PTCH1; PTCHD1; PTMA; PTMS; PTPN7; QRICH1; RAB26; RAB34; RAB39A; RAD23A; RALGPS2; RAPGEFL1; RASAL2; RASGEF1A; RASSF7; RBBP6; RELB; REPS2.
EGR1 controls expression of RFX4; RGL1; RHOA; RHOB; RHOG; RNF10; RNF44; RPS6KA3; RPUSD4; RRP8; RSPRY1; RUNX1; SAMD10; SARM1; SCN8A; SDCCAG8; SEC14L1; SEC63; SELENOF; SERTAD1; SEZ6L2; SF1; SH3BP1; SH3GL3; SH3KBP1.
EGR1 controls expression of SIK2; SIPA1; SIX4; SLC22A17; SLC25A12; SLC25A23; SLC25A38; SLC39A3; SLC9A3; SLC9A5; SLC9A7; SLITRK5; SMARCA5; SMYD5; SOX12; SP1; SP4; SPEG; SPRED1; SPTB; SRCIN1; SREBF2; STARD13; STXBP2; SYT6.
EGR1 controls expression of SYVN1; TAF11; TBC1D10A; TBX3; TCTA; TENT5C; TFAP2C; TFE3; TGFB1I1; TGIF1; TGIF2; THOC6; TLCD4; TLE3; TLE4; TNIP2; TOX2; TPBG; TPGS2; TPM4; TRA2B; TRAF4; TRAPPC12; TRIB1 [PMID 22065583, 27041596, 28076410]; TRIR.
EGR1 controls expression of TSC2; TTC9C; TUG1; TXNDC12; UBASH3B; UBE2M; UBE3A; UBTF; UBXN10; UCHL3; UNC119; UNC5C; USP1; USP15; UST; VAMP2; VAX1; VEGFA; VGF [PMID 1377233, 1570299, 1861162, 2017159, 2676516, 7595538 and 11 more]; VKORC1L1; VLDLR; VTN; VWA3B; WDR44; WDR48.
EGR1 controls expression of WDR81; XIRP1; XK; XPR1; YPEL4; YTHDF2; YWHAE; YWHAG; ZBTB5; ZFP36; ZFP36L1; ZFPM1; ZFTRAF1; ZHX2; ZMYM2; ZNF232; ZNF414; ZNF575; ZNF703; ZNHIT1.
EGR1 has its expression controlled by AHR; ATF2; ATF6; CREB1 [PMID 8483478, 8668170, 9858769, 10203854, 10826704, 11018254 and 7 more]; CUX1; E4F1; EBF2; EGR2; EGR3; EGR4; ELK1 [PMID 2072895, 2109185, 2189103, 3127059, 3672127, 7624335 and 20 more]; ETS2; FOXO4; GTF2A1; GTF2A2; HNF1A; JUN [PMID 18281687]; MAZ; MTF1; MYOD1; NR3C1 [PMID 15834420]; OR5I1; PAX3; REPIN1; SRF [PMID 2072895, 2109185, 3127059, 3672127, 7624335, 8483478 and 14 more].
EGR1 has its expression controlled by STAT3.